Organism: Xenopus tropicalis
Source: Gene Ontology annotations
Aspect: molecular function
Evidence codes: IBA biological aspect of ancestor; IEA electronic annotation

Genes annotated directly (2):
- colgalt1: enables, IEA; IBA
- colgalt2: enables, IEA; IBA

Shown not to apply (1):
- cercam (cerebral endothelial cell adhesion molecule): enables, IBA

GO term: procollagen galactosyltransferase activity
Catalysis of the reaction: UDP-galactose + procollagen 5-hydroxy-L-lysine = UDP + procollagen 5-(D-galactosyloxy)-L-lysine.
Identifier: GO:0050211
Parent terms: is a UDP-galactosyltransferase activity; is a catalytic activity, acting on a protein
